PLAGL2 (Homo sapiens): relations recorded in curated interaction databases

PLAGL2 interacts with ANKRD11 (IntAct/BioGRID) [PMID 32296183]; ARID5A (IntAct/BioGRID) [PMID 32296183]; BCAS2 (IntAct/BioGRID) [PMID 32296183]; CATSPER1 (IntAct/BioGRID) [PMID 32296183]; CCDC120 (IntAct/BioGRID) [PMID 32296183]; CCL22 (IntAct) [PMID 33179750]; CMTR1 (BioGRID) [PMID 33961781]; CRABP2 (BioGRID) [PMID 33961781]; CSF2 (IntAct) [PMID 33179750]; CTNNA3 (IntAct/BioGRID) [PMID 32296183]; CXCL5 (IntAct) [PMID 33179750]; DAPP1 (IntAct/BioGRID) [PMID 25814554]; DHX57 (IntAct/BioGRID) [PMID 32296183]; DVL3 (IntAct/BioGRID) [PMID 32296183]; EEF1A2 (BioGRID) [PMID 33961781]; EFHD1 (BioGRID) [PMID 33961781]; FAM161B (IntAct/BioGRID) [PMID 32296183]; FAM83A (IntAct/BioGRID) [PMID 32296183]; FAM90A1 (IntAct/BioGRID) [PMID 32296183]; GEM (IntAct/BioGRID) [PMID 32296183]; GLYCTK (IntAct/BioGRID) [PMID 32296183]; GPATCH2L (IntAct/BioGRID) [PMID 32296183]; GYS1 (IntAct/BioGRID) [PMID 32296183]; H2BC12L (IntAct/BioGRID) [PMID 30021884]; HMGN1 (IntAct/BioGRID) [PMID 30021884].
PLAGL2 interacts with HNF4A (BIND) [PMID 14988562]; IFNK (IntAct) [PMID 33179750]; IL3 (IntAct) [PMID 33179750]; IL31 (IntAct) [PMID 33179750]; INO80B (IntAct/BioGRID) [PMID 32296183]; IRX2 (IntAct/BioGRID) [PMID 32296183]; KANK2 (IntAct/BioGRID) [PMID 32296183]; KAT5 (BioGRID) [PMID 17551969]; LTA (IntAct) [PMID 33179750]; MAD2L2 (IntAct/BioGRID) [PMID 32296183]; MAPK1 (IntAct/BioGRID) [PMID 32296183]; MORN4 (IntAct/BioGRID) [PMID 32296183]; MYC (BIND) [PMID 12808131]; NOS1AP (IntAct/BioGRID) [PMID 25814554]; NTRK3 (IntAct/BioGRID) [PMID 35384245]; OIP5 (IntAct/BioGRID) [PMID 32296183]; OLIG3 (IntAct/BioGRID) [PMID 32296183]; PAX9 (IntAct/BioGRID) [PMID 32296183]; PHC2 (BioGRID) [PMID 32296183]; PIN1 (IntAct/BioGRID) [PMID 32296183]; PKN1 (BioGRID) [PMID 33961781]; PLAC8 (BioGRID) [PMID 32296183]; PRR35 (IntAct/BioGRID) [PMID 32296183]; RCHY1 (BioGRID/HPRD) [PMID 17950244]; RHOBTB3 (IntAct/BioGRID) [PMID 32296183].
PLAGL2 interacts with RIPPLY1 (IntAct/BioGRID) [PMID 32296183]; SAMD11 (IntAct/BioGRID) [PMID 32296183]; SEPHS1 (IntAct/BioGRID) [PMID 32296183]; SF1 (IntAct) [PMID 26420826]; SMARCD1 (IntAct/BioGRID) [PMID 32296183]; SPAST (BioGRID) [PMID 33961781]; TEKT3 (IntAct/BioGRID) [PMID 32296183]; TEKT4 (IntAct/BioGRID) [PMID 32296183]; TOMM34 (BioGRID) [PMID 33961781]; TRAF4 (IntAct/BioGRID) [PMID 32296183]; TRIM41 (IntAct/BioGRID) [PMID 32296183]; VEZF1 (IntAct/BioGRID) [PMID 32296183]; YPEL5 (IntAct/BioGRID) [PMID 32296183]; ZNF564 (IntAct/BioGRID) [PMID 32296183]; ZNF581 (IntAct/BioGRID) [PMID 32296183].